Organism: Homo sapiens
Source: Gene Ontology annotations
Aspect: molecular function
Evidence codes: IBA biological aspect of ancestor; IDA direct assay; IEA electronic annotation

Genes annotated directly (2):
- DDR1: enables, IDA PMID:21044884; IDA PMID:9659899; IBA; IEA
- DDR2: enables, IDA PMID:9659899; IBA; IEA

GO term: protein tyrosine kinase collagen receptor activity
Combining with collagen and transmitting the signal from one side of the membrane to the other to initiate a change in cell activity by catalysis of the reaction: ATP + a protein-L-tyrosine = ADP + a protein-L-tyrosine phosphate.
Identifier: GO:0038062
Synonyms: collagen RTK activity
Parent terms: is a transmembrane receptor protein tyrosine kinase activity; is a collagen receptor activity
